Organism: Homo sapiens
Source: miEAA, NPInter mature

microRNAs (1):
hsa-miR-942-5p

microRNA set: RP11-613D13.8
